# mitochondrial phosphate ion transmembrane transport

Organism: Schizosaccharomyces pombe
Source: Gene Ontology annotations
Aspect: biological process
Evidence codes: IEA electronic annotation; ISS sequence or structural similarity

The process in which a phosphate ion is transported across a mitochondrial membrane, into or out of the mitochondrion.

Genes annotated directly (1):
- SPOM_SPBC1703.13C (inorganic phosphate transporter): involved in, IEA; ISS

Identifier: GO:1990547
Parent terms: is a phosphate ion transmembrane transport
